Phenotype: quadrate-anguloarticular joint
Organism: Danio rerio
Source: ZFIN single-gene phenotypes, by affected structure or process
Aspect: zebrafish anatomy
Joint that articulates quadrate and anguloarticular bones. Quadrate-articular joint is paired.
Identifier: ZFA:0005484
Parent terms: is a synovial joint

Genes whose perturbation gives this phenotype (8):
- gpc4 (glypican 4): (morphology) gpc4<hi1688Tg/hi1688Tg> ZDB-PUB-161203-3
- nkx3-2 (NK3 homeobox 2): (absent) nkx3-2<ua5011/ua5011> (AB) ZDB-PUB-200613-5; (absent) nkx3-2<el802/el802> ZDB-PUB-200613-5
- wnt5b (wingless-type MMTV integration site family, member 5b): (morphology) wnt5b<hi2735bTg/hi2735bTg> ZDB-PUB-161203-3
- mef2ca (myocyte enhancer factor 2ca): (fused with quadrate-anguloarticular joint) mef2ca<b1086/b1086> ZDB-PUB-191204-12
- edn1 (endothelin 1): (absent) edn1<tf216b/tf216b> (TU) ZDB-PUB-180124-2
- wls (Wnt ligand secretion mediator): (morphology) wls<c186/c186> ZDB-PUB-161203-3
- hspg2 (heparan sulfate proteoglycan 2): (chondrocyte decreased amount) zf678Tg + MO4-hspg2 ZDB-PUB-210309-5
- wnt9a (wingless-type MMTV integration site family, member 9A): (morphology) wnt9a<zf754/zf754> ZDB-PUB-161203-3
